Organism: Homo sapiens
Source: DisGeNET, all sources
Class: Disease or Syndrome

Score 0.3 or more (5):
DMD TGFB1 CD4 CCL2 POSTN

Score 0.1 to 0.3 (1):
BEST1

Score below 0.1, mostly text-mined (80):
CLCN1, DAG1, SGCA, SGCG, UTRN, CAPN3, ACE, TTN, DYSF, FST, FKRP, ACTB, ALOX12, ALOX15, ALPP, APRT, ATHS, ALDH7A1, BMP6, CREB1, CTLA4, DECR1, DTNA, FN1, GAA,
MSTN, GH1, GK, HLA-DMB, HSPB1, HSPB2, LMNA, MB, MFAP1, MLH1, MMP9, MSH2, MYF6, NOS1, PLXNB1, PRL, PTH, SALL1, SELENOP, SGCB, SHBG, SHOX, SI, SLPI, TAFAZZIN,
TIMP1, TIMP2, TNF, VIPR1, ELP1, MGAM, HSPB3, RGN, LARGE1, CCL27, LDB3, TRIM32, ATRNL1, PDLIM3, WNT16, TPPP3, NAT10, DANCR, MMEL1, CPED1, ASRGL1, RSPO3, UHMK1, FAM168B, ANO5,
MIR30C1, MIR30C2, MIR31, LINC01672, H3P14

Disease: Becker Muscular Dystrophy
UMLS: C0917713
